fungiform papilla morphogenesis (GO:0061197)
Homo sapiens, miEAA, GO Annotations indirect mature

microRNAs (122):
- hsa-miR-548bb-3p
- hsa-miR-548x-3p
- hsa-miR-3064-5p
- hsa-miR-548j-3p
- hsa-miR-30e-5p
- hsa-miR-6849-5p
- hsa-miR-365b-3p
- hsa-miR-130b-3p
- hsa-miR-548am-3p
- hsa-miR-6512-3p
- hsa-miR-3129-3p
- hsa-miR-6720-5p
- hsa-miR-5586-3p
- hsa-miR-7703
- hsa-miR-3187-5p
- hsa-miR-6849-3p
- hsa-miR-548c-5p
- hsa-miR-3681-5p
- hsa-miR-508-5p
- hsa-miR-192-5p
- hsa-miR-548i
- hsa-miR-5189-5p
- hsa-miR-3152-5p
- hsa-miR-6836-3p
- hsa-miR-548d-5p
- hsa-miR-548az-5p
- hsa-miR-1227-3p
- hsa-miR-548b-5p
- hsa-miR-656-5p
- hsa-miR-612
- hsa-miR-4460
- hsa-miR-365a-3p
- hsa-miR-548t-5p
- hsa-miR-6504-3p
- hsa-miR-2682-3p
- hsa-miR-4653-3p
- hsa-miR-4668-3p
- hsa-miR-548au-5p
- hsa-miR-559
- hsa-miR-30d-5p
- hsa-miR-885-5p
- hsa-miR-548ae-5p
- hsa-miR-548t-3p
- hsa-miR-548z
- hsa-miR-188-3p
- hsa-miR-1285-3p
- hsa-miR-6817-3p
- hsa-miR-548n
- hsa-miR-153-3p
- hsa-miR-4641
- hsa-miR-149-5p
- hsa-miR-4727-3p
- hsa-miR-6873-3p
- hsa-miR-548ap-5p
- hsa-miR-548ak
- hsa-miR-548w
- hsa-miR-548j-5p
- hsa-miR-30c-5p
- hsa-miR-320a-3p
- hsa-miR-4423-5p
- hsa-miR-582-5p
- hsa-miR-101-3p
- hsa-miR-30b-5p
- hsa-miR-4670-3p
- hsa-miR-548h-3p
- hsa-miR-548a-5p
- hsa-miR-548y
- hsa-miR-548c-3p
- hsa-miR-19b-3p
- hsa-miR-661
- hsa-miR-548aq-3p
- hsa-miR-939-3p
- hsa-miR-548bb-5p
- hsa-miR-548ad-5p
- hsa-miR-144-3p
- hsa-miR-6781-3p
- hsa-miR-1279
- hsa-miR-6771-3p
- hsa-miR-4645-5p
- hsa-miR-548aq-5p
- hsa-miR-3942-3p
- hsa-miR-548o-5p
- hsa-miR-124-3p
- hsa-miR-410-3p
- hsa-miR-548h-5p
- hsa-miR-6787-3p
- hsa-miR-6514-5p
- hsa-miR-4673
- hsa-miR-122b-5p
- hsa-miR-4793-3p
- hsa-miR-548d-3p
- hsa-miR-6504-5p
- hsa-miR-664a-5p
- hsa-miR-548aa
- hsa-miR-6869-5p
- hsa-miR-548as-5p
- hsa-miR-548am-5p
- hsa-miR-605-5p
- hsa-miR-548ac
- hsa-miR-30a-5p
- hsa-miR-548ay-5p
- hsa-miR-3151-3p
- hsa-miR-548ap-3p
- hsa-miR-496
- hsa-miR-548ab
- hsa-miR-4252
- hsa-miR-7110-3p
- hsa-miR-3912-5p
- hsa-miR-198
- hsa-miR-548ah-3p
- hsa-miR-215-5p
- hsa-miR-6860
- hsa-miR-432-3p
- hsa-miR-548ar-5p
- hsa-miR-4724-5p
- hsa-miR-5583-5p
- hsa-miR-196a-3p
- hsa-miR-548aj-3p
- hsa-miR-548ae-3p
- hsa-miR-4794
- hsa-miR-7849-3p
- hsa-miR-766-3p
